# tubulin deacetylase activity

Organism: Homo sapiens
Source: Gene Ontology annotations
Aspect: molecular function
Evidence codes: EXP inferred from experiment; IBA biological aspect of ancestor; IDA direct assay; IEA electronic annotation; IMP mutant phenotype; ISS sequence or structural similarity

Catalysis of the reaction: N-acetyl(alpha-tubulin) + H2O = alpha-tubulin + acetate.

Genes annotated directly (2):
- HDAC6 (histone deacetylase 6): enables, EXP PMID:12024216; IDA PMID:12620231; IDA PMID:19228685; IMP (occurs in neuron) PMID:19457097; 4 more
- SIRT2 (sirtuin 2): enables, IDA PMID:12620231; IDA PMID:18722353; IDA PMID:23886946; IDA PMID:24177535; 1 more

Shown not to apply (1):
- SIRT2 : enables, IDA PMID:24177535

Identifier: GO:0042903
Parent terms: is a hydrolase activity, acting on carbon-nitrogen (but not peptide) bonds, in linear amides; is a protein lysine deacetylase activity
